# ICK

Organism: Homo sapiens
Source: Enrichr library BioPlex 2017
Set type: proteins that physically interact with the named protein or belong to its complex
Resource: http://bioplex.hms.harvard.edu/

Genes (16):
- DEPDC1 (DEP domain containing 1)
- MSI2 (musashi RNA binding protein 2)
- SLC35A1 (solute carrier family 35 member A1)
- NR0B2 (nuclear receptor subfamily 0 group B member 2)
- CDK1 (cyclin dependent kinase 1)
- CENPL (centromere protein L)
- FCGR3B (Fc gamma receptor IIIb)
- CKS1B (CDC28 protein kinase regulatory subunit 1B)
- MGC39584
- CDK16 (cyclin dependent kinase 16)
- LSM14B (LSM family member 14B)
- A4GNT (alpha-1,4-N-acetylglucosaminyltransferase)
- IL1R1 (interleukin 1 receptor type 1)
- CDK14 (cyclin dependent kinase 14)
- A4GALT (alpha 1,4-galactosyltransferase (P1PK blood group))
- FAM217B (family with sequence similarity 217 member B)
